Organism: Mus musculus
Source: Mouse Genome Informatics, Mammalian Phenotype annotations of single-gene genotypes

Genes whose perturbation gives this phenotype (83):
- Abca12 (ATP-binding cassette, sub-family A member 12): Abca12<tm1Shzu>/Abca12<tm1Shzu> PMID:18632686
- Abca3 (ATP-binding cassette, sub-family A member 3): Abca3<tm1Nina>/Abca3<tm1Nina> PMID:17267394; Abca3<tm1Holz>/Abca3<tm1Holz> PMID:17577581
- Ada (adenosine deaminase): Ada<tm1Vlr>/Ada<tm1Vlr> PMID:7670465
- Adra2b (adrenergic receptor, alpha 2b): Adra2b<tm1Gsb>/Adra2b<tm1Gsb> PMID:20729197
- Atp23 (ATP23 metallopeptidase and ATP synthase assembly factor homolog): Atp23<em1Cya>/Atp23<em1Cya> PMID:35682694
- Bpnt2 (3'(2'), 5'-bisphosphate nucleotidase 2): Bpnt2<Gt(RST634)Byg>/Bpnt2<Gt(RST634)Byg> PMID:18695242
- cab (cardiac abnormality): cab/cab PMID:478289
- Celsr3 (cadherin, EGF LAG seven-pass G-type receptor 3): Celsr3<tm1Agof>/Celsr3<tm1Agof> PMID:15778712
- Cftr (CF transmembrane conductance regulator): Cftr<tm1Hgu>/Cftr<tm1Hgu> PMID:1382232
- Ctcf (CCCTC-binding factor): Ctcf<em1Hyao>/Ctcf<em1Hyao> PMID:38951485
- Cxcr4 (C-X-C motif chemokine receptor 4): Cxcr4<tm1Qma>/Cxcr4<tm1Qma> PMID:9689100
- Cyld (CYLD lysine 63 deubiquitinase): Cyld<tm1.1Gmos>/Cyld<tm1.1Gmos> PMID:19412431
- Cyp1a2 (cytochrome P450, family 1, subfamily a, polypeptide 2): Cyp1a2<tm1Gonz>/Cyp1a2<tm1Gonz> PMID:7761462
- Dhcr7 (7-dehydrocholesterol reductase): Dhcr7<tm1Fdp>/Dhcr7<tm1Fdp> PMID:11230174
- Dmrt2 (doublesex and mab-3 related transcription factor 2): Dmrt2<tm1Rjo>/Dmrt2<tm1Rjo> PMID:16387292
- Dock1 (dedicator of cytokinesis 1): Dock1<tm1Jfco>/Dock1<tm1Jfco> PMID:18820033
- Dppa4 (developmental pluripotency associated 4): Dppa4<tm1.1Hjf>/Dppa4<tm1.1Hjf> PMID:19332562
- Ecel1 (endothelin converting enzyme-like 1): Ecel1<tm1Jroh>/Ecel1<tm1Jroh> PMID:10400672
- Egfr (epidermal growth factor receptor): Egfr<tm1Rdk>/Egfr<tm1Rdk> PMID:9205141
- Eln (elastin): Eln<tm1Dyl>/Eln<tm1Dyl> PMID:10970822
- Epas1 (endothelial PAS domain protein 1): Epas1<tm1Pec>/Epas1<tm1Pec> PMID:12053176
- Fbxw8 (F-box and WD-40 domain protein 8): Fbxw8<Gt(RRT057)Byg>/Fbxw8<Gt(RRT057)Byg> PMID:17998335
- Foxc2 (forkhead box C2): Foxc2<tm1Miu>/Foxc2<tm1Miu> PMID:9409679
- Gad1 (glutamate decarboxylase 1): Gad1<tm1Oba>/Gad1<tm1Oba> PMID:9177246
- Gcn1 (GCN1 activator of EIF2AK4): Gcn1<em2Itohk>/Gcn1<em2Itohk> PMID:32324833
- Grin1 (glutamate receptor, ionotropic, NMDA1 (zeta 1)): Grin1<tm1Cur>/Grin1<tm1Cur> PMID:8060614
- Gyg1 (glycogenin 1): Gyg1<tm1a(KOMP)Wtsi>/Gyg1<tm1a(KOMP)Wtsi> PMID:33219378
- Hck (Hck proto-oncogene, Src family tyrosine kinase): Hck<tm1Ern>/Hck<tm1Ern> PMID:12208875
- Hells (helicase, lymphoid specific): Hells<tm1Rarc>/Hells<tm1Rarc> PMID:15105378
- Hmgb1 (high mobility group box 1): Hmgb1<tm1Meb>/Hmgb1<tm1Meb> PMID:10391216
- Hoxa5 (homeobox A5): Hoxa5<tm1Rob>/Hoxa5<tm1Rob> PMID:9441679; Hoxa5<tm1Ljea>/Hoxa5<tm1Ljea> PMID:17417799; Hoxa5<tm1.2Ljea>/Hoxa5<tm1.2Ljea> PMID:17417799; 1 more
- Hspa5 (heat shock protein family A (Hsp70) member 5): Hspa5<tm1Aoe>/Hspa5<tm1Aoe> PMID:17464327
- Igf1r (insulin-like growth factor I receptor): Igf1r<tm1Arge>/Igf1r<tm1Arge> PMID:8402901
- Irx1 (Iroquois homeobox 1): Irx1<tm1(KOMP)Vlcg>/Irx1<tm1(KOMP)Vlcg> PMID:28746823
- Kcnq2 (potassium voltage-gated channel, subfamily Q, member 2): Kcnq2<tm1Hsa>/Kcnq2<tm1Hsa> PMID:10854243
- Kdm6a (lysine (K)-specific demethylase 6A): Kdm6a<tm1.2Kaig>/Y PMID:22949634
- Kif5a (kinesin family member 5A): Kif5a<tm1Gsn>/Kif5a<tm1Gsn> PMID:12682084
- Lox (lysyl oxidase): Lox<tm1Soin>/Lox<tm1Soin> PMID:16192629
- Lpcat1 (lysophosphatidylcholine acyltransferase 1): Lpcat1<Gt(BC0405)Wtsi>/Lpcat1<Gt(BC0405)Wtsi> PMID:20407208
- Lpl (lipoprotein lipase): Lpl<tm1Sem>/Lpl<tm1Sem> PMID:7759497
- Lrp2 (low density lipoprotein receptor-related protein 2): Lrp2<tm1Her>/Lrp2<tm1Her> PMID:8710893
- Lrp4 (low density lipoprotein receptor-related protein 4): Lrp4<mitt>/Lrp4<mitt> PMID:17119023; Lrp4<mte>/Lrp4<mte> PMID:17119023
- Ltbp4 (latent transforming growth factor beta binding protein 4): Ltbp4<Gt(U3Cre)1Vmel>/Ltbp4<Gt(U3Cre)1Vmel> PMID:25713297; Ltbp4<Gt(U3Cre)1Vmel>/Ltbp4<Gt(U3Cre)1Vmel> PMID:12208849; Ltbp4<Gt(E301B04)Wrst>/Ltbp4<Gt(E301B04)Wrst> PMID:25713297
- Lyst (lysosomal trafficking regulator): Lyst<bg>/Lyst<bg> PMID:15743322
- Man1a2 (mannosidase, alpha, class 1A, member 2): Man1a2<tm1.1Ahe>/Man1a2<tm1.1Ahe> PMID:17121831
- Mapk6 (mitogen-activated protein kinase 6): Mapk6<tm1Melo>/Mapk6<tm1Melo> PMID:19805361
- Mapk8ip3 (mitogen-activated protein kinase 8 interacting protein 3): Mapk8ip3<tm1Rjd>/Mapk8ip3<tm1Rjd> PMID:12897243
- Mcrip1 (MAPK regulated corepressor interacting protein 1): Mcrip1<tm1(KOMP)Vlcg>/Mcrip1<tm1(KOMP)Vlcg> PMID:31240265
- Ndst1 (N-deacetylase/N-sulfotransferase (heparan glucosaminyl) 1): Ndst1<tm1Ekf>/Ndst1<tm1Ekf> PMID:10852901; Ndst1<tm1Hgx>/Ndst1<tm1Hgx> PMID:10664446
- Nfib (nuclear factor I/B): Nfib<tm1Hsch>/Nfib<tm1Hsch> PMID:11850179
- Nmnat2 (nicotinamide nucleotide adenylyltransferase 2): Nmnat2<Gt(EUCE0262a08)Hmgu>/Nmnat2<Gt(EUCE0262a08)Hmgu> PMID:23082226; Nmnat2<Tn(sb-Tyr)2172.P9KK4BOve>/Nmnat2<Tn(sb-Tyr)2172.P9KK4BOve> PMID:23082226
- Nr3c1 (nuclear receptor subfamily 3, group C, member 1): Nr3c1<tm1Gsc>/Nr3c1<tm1Gsc> PMID:7628695
- Oga (O-GlcNAcase): Oga<Gt(YTC085)Byg>/Oga<Gt(YTC085)Byg> PMID:22314054
- Pcnt (pericentrin (kendrin)): Pcnt<Gt(RRU388)Byg>/Pcnt<Gt(RRU388)Byg> PMID:25220058
- Pdgfa (platelet derived growth factor, alpha): Pdgfa<tm1Cbet>/Pdgfa<tm1Cbet> PMID:8681381
- Pdpn (podoplanin): Pdpn<tm1Mcws>/Pdpn<tm1Mcws> PMID:12654292
- Plagl1 (pleiomorphic adenoma gene-like 1): Plagl1<tm1Jour>/Plagl1<+> PMID:17084362
- Plxnd1 (plexin D1): Plxnd1<em1Zho>/Plxnd1<em1Zho> PMID:34791216
- Polb (polymerase (DNA directed), beta): Polb<tm1Koy>/Polb<tm1Koy> PMID:10716939
- Prop1 (paired like homeodomain factor 1): Prop1<tm1Sac>/Prop1<tm1Sac> PMID:15459176
- Ptges3 (prostaglandin E synthase 3): Ptges3<Gt(RST271)Byg>/Ptges3<Gt(RST271)Byg> PMID:17000766; Ptges3<Gt(W069F07)Wrst>/Ptges3<Gt(W069F07)Wrst> PMID:17000766; Ptges3<tm1Nkt>/Ptges3<tm1Nkt> PMID:17719010
- Pth1r (parathyroid hormone 1 receptor): Pth1r<tm1Hmk>/Pth1r<tm1Hmk> PMID:10696074
- Pthlh (parathyroid hormone-like peptide): Pthlh<tm1Hmk>/Pthlh<tm1Hmk> PMID:15162506
- Rcn3 (reticulocalbin 3, EF-hand calcium binding domain): Rcn3<tm1Rzm>/Rcn3<tm1Rzm> PMID:26252542
- Sc5d (sterol-C5-desaturase): Sc5d<tm1Fdp>/Sc5d<tm1Fdp> PMID:12812989
- Sftpb (surfactant associated protein B): Sftpb<tm1Jaw>/Sftpb<tm1Jaw> PMID:7644495
- Slc12a5 (solute carrier family 12, member 5): Slc12a5<tm1Tjj>/Slc12a5<tm1Tjj> PMID:11395011
- Slc5a3 (solute carrier family 5 (inositol transporters), member 3): Slc5a3<tm1Skc>/Slc5a3<tm1Skc> PMID:16174787
- Slit3 (slit guidance ligand 3): Slit3<tm1Dor>/Slit3<tm1Dor> PMID:12702769; Slit3<tm1.1Dor>/Slit3<tm1.1Dor> PMID:12702769
- Spag17 (sperm associated antigen 17): Spag17<tm1d(KOMP)Wtsi>/Spag17<tm1d(KOMP)Wtsi> PMID:23418344
- Stk40 (serine/threonine kinase 40): Stk40<tm1Nju>/Stk40<tm1Nju> PMID:23293024
- Syne1 (spectrin repeat containing, nuclear envelope 1): Syne1<tm1.1Mcn>/Syne1<tm1.1Mcn> PMID:19008300
- Szt1: Szt1/Szt1 PMID:12700166
- Tgfb2 (transforming growth factor, beta 2): Tgfb2<tm1Doe>/Tgfb2<tm1Doe> PMID:9217007
- Tgfb3 (transforming growth factor, beta 3): Tgfb3<tm1Jhg>/Tgfb3<tm1Jhg> PMID:7493022
- Th (tyrosine hydroxylase): Th<tm1Tna>/Th<tm1Tna> PMID:7592982
- Tmem38b (transmembrane protein 38B): Tmem38b<tm1Hta>/Tmem38b<tm1Hta> PMID:19515693
- Trex1 (three prime repair exonuclease 1): Trex1<tm1.1Fwpe>/Trex1<tm1.1Fwpe> PMID:25848017
- Trps1 (transcriptional repressor GATA binding 1): Trps1<tm1.1Shiv>/Trps1<tm1.1Shiv> PMID:12446778
- Tshz3 (teashirt zinc finger family member 3): Tshz3<tm1Lafa>/Tshz3<tm1Lafa> PMID:18776146
- Vamp5 (vesicle-associated membrane protein 5): Vamp5<tm1(KOMP)Vlcg>/Vamp5<tm1(KOMP)Vlcg> PMID:29330887; Vamp5<tm1(KOMP)Vlcg>/Vamp5<+> PMID:29330887
- Vegfa (vascular endothelial growth factor A): Vegfa<tm1Pec>/Vegfa<tm1Pec> PMID:12053176; Vegfa<tm2Pec>/Vegfa<tm2Pec> PMID:12053176
- Wfdc2 (WAP four-disulfide core domain 2): Wfdc2<tm1.1Ohbo>/Wfdc2<tm1.1Ohbo> PMID:31562139

Further genes annotated to more specific terms (27):
Stac3, Fstl1, Rc3h1, Ezh2, Mnx1, Slc32a1, Wt1, Lhx4, Mrap, Gskip, Cdk10, Srsf5, Hat1, Clec1b, Agrn, Itga8, Hhip, Mymx, Nedd4l, Dph1, Nabp2, Snx5, Syk, Madd, Igf1,
Borcs5, Anp32b

Phenotype: atelectasis
decrease or absent air in the entire or part of a lung, with resulting loss of lung volume, due to trauma, blockage or congenital defect
Identifier: MP:0001177
Parent terms: is a abnormal pulmonary alveolus morphology
Child terms with annotated genes: adhesive atelectasis (1); primary atelectasis (27)
